Organism: Homo sapiens
Source: CellMarker 2.0
Tissue: Undefined
Condition: normal

Marker genes (1):
- PROX1 (prospero homeobox 1): experiment (PMID 31367015)

Cell type: Dentate gyrus granule cell, Undefined
Papers: Mapping cis-regulatory chromatin contacts in neural cells links neuropsychiatric disorder risk variants to target genes. Nature genetics 2019 (PMID 31367015)
